GO term: regulation of cell division
Species: Caenorhabditis elegans
Database: Gene Ontology annotations
Description: Any process that modulates the frequency, rate or extent of the physical partitioning and separation of a cell into daughter cells.
Identifier: GO:0051302
Parent terms: is a regulation of cellular process
Regulates: regulates cell division
Child terms with annotated genes: regulation of asymmetric cell division (13); regulation of cytokinesis (18); positive regulation of cell division (11); negative regulation of cell division (6)
Aspect: biological process
Evidence codes: IGI genetic interaction; IMP mutant phenotype

Genes annotated directly (10):
- cki-1 (Cyclin-dependent kinase inhibitor 1): involved in, IGI with cki-2, cki-2, cyd-1, cki-2 PMID:16198291; IGI with cyd-1 PMID:16198291
- dpl-1 (Transcription factor dpl-1): involved in, IGI with cyd-1 PMID:16198291
- gld-2 (Poly(A) RNA polymerase gld-2;polynucleotide adenylyltransferase): involved in, IMP PMID:12239571
- elf-1 (ETS domain-containing protein): involved in, IGI with elf-1, cyd-1 PMID:16198291
- cyd-1 (G1/S-specific cyclin-D): involved in, IGI with lin-35, cki-2, cki-1, cki-2 PMID:16198291; IGI with lin-35, fzr-1 PMID:25562820
- ostd-1 (Dolichyl-diphosphooligosaccharide--protein glycosyltransferase subunit 2): involved in, IMP PMID:24130834
- bed-3 (Zinc finger BED domain-containing protein 3): involved in, IGI with cog-1 PMID:20066102; IMP PMID:20066102
- lin-35 (Retinoblastoma-like protein homolog lin-35): involved in, IGI with cyd-1 PMID:16198291; IGI with cyd-1 PMID:25562820
- ref-2 (Zinc finger transcription factor ref-2): involved in, IMP PMID:35660370
- lin-39 (Homeobox protein lin-39): involved in, IMP PMID:9486792

Further genes annotated to more specific terms (40):
frk-1, ipla-1, hlh-14, egl-27, gon-4, syx-4, lin-18, sys-1, apr-1, pals-37, pab-1, maph-9, erh-2, hmp-2, mom-1, cpg-2, toe-2, tba-2, insc-1, unc-22, ceh-20, pop-1, tofu-6, zyg-1, atx-2,
air-1, rfip-1, cpg-1, szy-20, tost-1, tba-1, cdc-14, klp-7, nob-1, npp-1, osgn-1, psa-3, tbg-1, air-2, pid-3
